# Hypoventilation

Organism: Homo sapiens
Source: DisGeNET, all sources
Class: Pathologic Function

Score 0.3 or more (2):
DCTN1, P4HTM

Score 0.1 to 0.3 (25):
- PHOX2B (paired like homeobox 2B)
- RET (ret proto-oncogene)
- ASCL1 (achaete-scute family bHLH transcription factor 1)
- DMD (dystrophin)
- EDN3 (endothelin 3)
- GDNF (glial cell derived neurotrophic factor)
- SNHG14 (small nucleolar RNA host gene 14)
- LAMA2 (laminin subunit alpha 2)
- LAMB2 (laminin subunit beta 2)
- NDN (necdin, MAGE family member)
- NDUFS6 (NADH:ubiquinone oxidoreductase subunit S6)
- SNRPN (small nuclear ribonucleoprotein polypeptide N)
- MKRN3 (makorin ring finger protein 3)
- MOGS (mannosyl-oligosaccharide glucosidase)
- COLQ (collagen like tail subunit of asymmetric acetylcholinesterase)
- HERC2 (HECT and RLD domain containing E3 ubiquitin protein ligase 2)
- MKRN3-AS1 (MKRN3 antisense RNA 1)
- PMPCA (peptidase, mitochondrial processing subunit alpha)
- NPAP1 (nuclear pore associated protein 1)
- MAGEL2 (MAGE family member L2)
- SLC5A7 (solute carrier family 5 member 7)
- PWAR1 (Prader Willi/Angelman region RNA 1)
- SNORD115-1 (small nucleolar RNA, C/D box 115-1)
- PWRN1 (Prader-Willi region non-protein coding RNA 1)
- SNORD116-1 (small nucleolar RNA, C/D box 116-1)

Score below 0.1, mostly text-mined (1):
BDNF

UMLS: C3203358
